Relations of Homo sapiens TCIRG1 in curated interaction databases, through Pathway Commons

TCIRG1 interacts with ABCB9 (BioGRID) [PMID 33961781]; ABCC2 (BioGRID) [PMID 22939629]; ADCY3 (BioGRID) [PMID 33961781]; ADD2 (BioGRID) [PMID 33961781]; AP3D1 (BioGRID) [PMID 33961781]; AP3S2 (BioGRID) [PMID 33961781]; ATG9A (BioGRID) [PMID 33961781]; ATL2 (BioGRID) [PMID 33961781]; ATP2A3 (BioGRID) [PMID 33961781]; ATP6AP1 (BioGRID) [PMID 33961781]; ATP6AP2 (IntAct/BioGRID) [PMID 26186194, 28514442, 33961781]; ATP6V0A1 (BioGRID) [PMID 33961781]; ATP6V0A2 (BioGRID) [PMID 33961781]; ATP6V0C (BioGRID) [PMID 33961781]; ATP6V0D1 (IntAct/BioGRID) [PMID 28514442, 33961781]; ATP6V0D2 (IntAct/BioGRID) [PMID 28514442, 33961781]; ATP6V1B1 (BioGRID) [PMID 22939629]; ATP6V1B2 (BioGRID) [PMID 33961781]; ATP6V1C1 (BioGRID) [PMID 33961781]; ATP6V1D (BioGRID) [PMID 22939629, 33961781]; ATP6V1E1 (BioGRID) [PMID 22939629, 33961781]; ATP6V1F (BioGRID) [PMID 33961781]; ATP6V1G2 (BioGRID) [PMID 33961781]; BAG6 (IntAct/BioGRID) [PMID 26496610]; CCDC115 (BioGRID) [PMID 33961781].
TCIRG1 interacts with CSNK1G3 (BioGRID) [PMID 33961781]; CYTH2 (BioGRID) [PMID 21307348]; DCAF10 (BioGRID) [PMID 33961781]; DDX28 (BioGRID) [PMID 22939629]; DNAJC18 (BioGRID) [PMID 33961781]; EGFR (BioGRID) [PMID 28065597]; EMC1 (BioGRID) [PMID 27342126]; ERLEC1 (BioGRID) [PMID 22939629]; EWSR1 (BioGRID) [PMID 22939629]; FLOT1 (BioGRID) [PMID 33961781]; FLOT2 (BioGRID) [PMID 33961781]; GOLGA7 (BioGRID) [PMID 33961781]; GOLT1B (IntAct/BioGRID) [PMID 26496610]; HNF4A (BIND) [PMID 14988562]; ICA1 (BioGRID) [PMID 33961781]; KCNK1 (IntAct/BioGRID) [PMID 21988832]; KCNT2 (BioGRID) [PMID 33961781]; KIAA2013 (BioGRID) [PMID 33961781]; MMGT1 (BioGRID) [PMID 27342126]; MTDH (BioGRID) [PMID 22199357]; NDFIP1 (BioGRID) [PMID 33961781]; NPC1 (BioGRID) [PMID 33144569]; PDE3B (BioGRID) [PMID 33961781]; PGAM2 (BioGRID) [PMID 33961781]; PLD6 (BioGRID) [PMID 33961781].
TCIRG1 interacts with PLEKHN1 (IntAct) [PMID 29433439]; POGZ (IntAct/BioGRID) [PMID 32296183]; PPP1R15B (BioGRID) [PMID 33961781]; RPS15 (BioGRID) [PMID 22939629]; RPS18 (BioGRID) [PMID 22939629]; SARAF (BioGRID) [PMID 33961781]; SLC30A5 (BioGRID) [PMID 22939629]; SORT1 (IntAct/BioGRID) [PMID 26496610]; SYNCRIP (IntAct/BioGRID) [PMID 26496610]; TAP2 (BioGRID) [PMID 33961781]; TERF1 (IntAct/BioGRID) [PMID 21988832]; TLX3 (IntAct/BioGRID) [PMID 32296183]; TMEM199 (BioGRID) [PMID 33961781]; TMEM63A (BioGRID) [PMID 33961781]; TMX2 (BioGRID) [PMID 33961781]; TTC9C (BioGRID) [PMID 33961781]; TYW1B (BioGRID) [PMID 33961781]; VAPA (BioGRID) [PMID 22939629]; VMA21 (BioGRID) [PMID 33961781]; WWP2 (BioGRID) [PMID 31048545]; ZDHHC9 (BioGRID) [PMID 33961781].
TCIRG1 is in a complex with ATP6AP1 (IntAct) [PMID 14681455, 32001091, 33065002]; ATP6AP2 (IntAct) [PMID 14681455, 32001091, 33065002]; ATP6V0B (IntAct) [PMID 14681455, 32001091, 33065002]; ATP6V0C (IntAct) [PMID 14681455, 32001091, 33065002]; ATP6V1A (IntAct) [PMID 14681455, 32001091, 33065002]; ATP6V1D (IntAct) [PMID 14681455, 32001091, 33065002]; ATP6V1F (IntAct) [PMID 14681455, 32001091, 33065002]; ATP6V1H (IntAct) [PMID 14681455, 32001091, 33065002]; RNASEK (IntAct) [PMID 14681455, 32001091, 33065002].